Organism: Mus musculus
Source: MSigDB 2026.2.Mm, GO biological process

Members (101):
Fgf10, Camk2d, Plcb1, Rrm2, Apex1, Plk1, Mir124a-3, Lsm10, Brd4, Usp44, Mir124a-1, Ddx3x, Dtl, Rdx, Cul3, Tert, Crebbp, Rgcc, Mad2l1bp, Smarcd3, Ccnd3, Cul4b, Adam17, Tgfb1, Cdk1,
Eif4g1, Kmt2e, Rb1, Cdc20, Mtbp, Cdc25c, Ska3, Klhl18, Cdk4, Ube2c, Egfr, Kcna5, Mblac1, Ccnd1, Anapc7, Mta3, Nsmce2, Ube2e2, Cdc25b, Stox1, Dbf4, Mad1l1, Tfdp1, Wee1, Cpsf3,
Mir124a-2, Larp7, Rcc2, Plrg1, Sin3a, Sass6, Adamts1, Ccnb1, Rad51c, Vps4b, Ccne1, Cdc23, Chek1, Akt1, Cdc16, Anxa1, Ddr2, Hspa2, Fbxo5, Neurog1, Stil, Pim1, Cenpe, Rab11a, Ska1,
Mepce, Ccnd2, Wnt10b, Ccne2, Anp32b, App, Anapc5, Prap1, Cdc7, Rrm1, Lmnb1, Rptor, Cdc25a, Anapc11, Rrm2b, Lsm11, Ankrd17, Aif1, Mdm2, Cpap, Tmod3, Cul4a, Pbx1, Rad51b, Birc5,
Cyp1a1

Gene list: GOBP_POSITIVE_REGULATION_OF_MITOTIC_CELL_CYCLE_PHASE_TRANSITION
positive regulation of mitotic cell cycle phase transition
Exact source: GO:1901992
